microRNA set: CCR chemokine receptor binding (GO:0048020)
Species: Mus musculus
Database: miEAA, GO Annotations indirect mature

microRNAs (20):
- mmu-miR-10a-5p
- mmu-miR-10b-5p
- mmu-miR-1192
- mmu-miR-122-5p
- mmu-miR-15a-5p
- mmu-miR-214-3p
- mmu-miR-27a-3p
- mmu-miR-27b-3p
- mmu-miR-29a-3p
- mmu-miR-3059-5p
- mmu-miR-3086-3p
- mmu-miR-33-5p
- mmu-miR-339-5p
- mmu-miR-3473c
- mmu-miR-495-3p
- mmu-miR-665-3p
- mmu-miR-673-5p
- mmu-miR-706
- mmu-miR-758-3p
- mmu-miR-761
